Humoral hypercalcemia of malignancy (disorder)
Homo sapiens, DisGeNET, all sources

UMLS: C0149911
Class: Disease or Syndrome

Score 0.3 or more (1):
PTHLH

Score 0.1 to 0.3 (1):
- PTH (parathyroid hormone)

Score below 0.1, mostly text-mined (24):
- CASR (calcium sensing receptor)
- EGFR (epidermal growth factor receptor)
- ADRA1A (adrenoceptor alpha 1A)
- ADRA2B (adrenoceptor alpha 2B)
- AREG (amphiregulin)
- BRS3 (bombesin receptor subtype 3)
- CALCA (calcitonin related polypeptide alpha)
- CALCR (calcitonin receptor)
- CYP27B1 (cytochrome P450 family 27 subfamily B member 1)
- EDNRA (endothelin receptor type A)
- GPR42 (G protein-coupled receptor 42)
- HPT (hypoparathyroidism)
- IFNG (interferon gamma)
- IL6 (interleukin 6)
- MSMB (microseminoprotein beta)
- PTH1R (parathyroid hormone 1 receptor)
- CCL3 (C-C motif chemokine ligand 3)
- SSTR4 (somatostatin receptor 4)
- TNF (tumor necrosis factor)
- FGF23 (fibroblast growth factor 23)
- TNFSF11 (TNF superfamily member 11)
- LPAR2 (lysophosphatidic acid receptor 2)
- CXCR6 (C-X-C motif chemokine receptor 6)
- ACKR3 (atypical chemokine receptor 3)
